Organism: Homo sapiens
Source: Alliance of Genome Resources disease annotations
Evidence codes: IAGP association of genotype and phenotype

Associated genes (1):
- TTI2 (TELO2 interacting protein 2): implicated, IAGP

Disease: autosomal recessive intellectual developmental disorder 39
An autosomal recessive intellectual developmental disorder that has material basis in homozygous mutation in the TTI2 gene on chromosome 8p12.
Identifier: DOID:0081204
Synonyms: Mental Retardation, Autosomal Recessive 39; MRT39; SEVERE INTELLECTUAL DISABILITY-SHORT STATURE-BEHAVIORAL ABNORMALITIES-FACIAL DYSMORPHISM SYNDROME; TTI2-RELATED CONDITION
Parent terms: is a autosomal recessive intellectual developmental disorder
